# Type I diabetes mellitus

Organism: Mus musculus
Source: miEAA, KEGG mature

microRNAs (133):
- mmu-miR-340-5p
- mmu-miR-134-5p
- mmu-miR-105
- mmu-miR-181b-5p
- mmu-miR-504-5p
- mmu-miR-181c-5p
- mmu-miR-150-5p
- mmu-miR-509-5p
- mmu-miR-3077-3p
- mmu-miR-3110-5p
- mmu-miR-146a-5p
- mmu-miR-486a-5p
- mmu-miR-223-3p
- mmu-miR-331-5p
- mmu-miR-1187
- mmu-miR-21a-5p
- mmu-miR-181d-5p
- mmu-miR-297c-5p
- mmu-miR-466p-5p
- mmu-miR-106b-5p
- mmu-miR-466c-3p
- mmu-miR-466b-3p
- mmu-miR-1195
- mmu-miR-152-3p
- mmu-miR-3475-3p
- mmu-miR-466m-3p
- mmu-miR-125a-5p
- mmu-miR-466j
- mmu-miR-10b-5p
- mmu-miR-148a-3p
- mmu-miR-291b-5p
- mmu-miR-1224-5p
- mmu-miR-362-5p
- mmu-miR-3089-5p
- mmu-miR-3969
- mmu-miR-5101
- mmu-miR-466d-3p
- mmu-miR-148b-3p
- mmu-miR-674-5p
- mmu-miR-712-5p
- mmu-miR-328-3p
- mmu-miR-126a-5p
- mmu-miR-342-3p
- mmu-miR-302b-3p
- mmu-miR-466a-3p
- mmu-miR-3106-5p
- mmu-miR-377-3p
- mmu-miR-466n-3p
- mmu-miR-669m-5p
- mmu-miR-294-3p
- mmu-miR-295-3p
- mmu-miR-291a-5p
- mmu-miR-20a-5p
- mmu-miR-466p-3p
- mmu-miR-297b-5p
- mmu-miR-3085-3p
- mmu-miR-673-3p
- mmu-miR-125b-5p
- mmu-let-7b-5p
- mmu-miR-5127
- mmu-miR-3087-3p
- mmu-miR-302d-3p
- mmu-miR-351-5p
- mmu-miR-335-5p
- mmu-miR-378a-3p
- mmu-miR-24-3p
- mmu-miR-298-5p
- mmu-miR-20b-5p
- mmu-miR-331-3p
- mmu-miR-297a-5p
- mmu-miR-1199-5p
- mmu-miR-511-3p
- mmu-miR-546
- mmu-miR-466e-3p
- mmu-miR-1968-5p
- mmu-miR-291a-3p
- mmu-miR-1194
- mmu-miR-106a-5p
- mmu-miR-93-5p
- mmu-miR-466m-5p
- mmu-miR-3473d
- mmu-miR-466a-5p
- mmu-miR-409-3p
- mmu-miR-3064-5p
- mmu-miR-3058-5p
- mmu-miR-466k
- mmu-miR-466n-5p
- mmu-miR-296-3p
- mmu-miR-205-5p
- mmu-miR-5133
- mmu-miR-5125
- mmu-miR-302a-3p
- mmu-miR-122-5p
- mmu-miR-686
- mmu-miR-324-3p
- mmu-miR-1960
- mmu-miR-3473c
- mmu-miR-181a-5p
- mmu-miR-129-2-3p
- mmu-miR-1b-5p
- mmu-miR-743a-3p
- mmu-miR-5114
- mmu-miR-1198-5p
- mmu-miR-743b-3p
- mmu-miR-466h-5p
- mmu-miR-23a-3p
- mmu-miR-129-5p
- mmu-miR-466i-5p
- mmu-miR-466o-3p
- mmu-miR-337-5p
- mmu-miR-466l-5p
- mmu-miR-1a-3p
- mmu-miR-493-3p
- mmu-miR-669m-3p
- mmu-miR-343
- mmu-miR-19a-3p
- mmu-miR-96-3p
- mmu-miR-486b-5p
- mmu-miR-23b-3p
- mmu-miR-10a-5p
- mmu-miR-142a-5p
- mmu-miR-297b-3p
- mmu-miR-466e-5p
- mmu-miR-466d-5p
- mmu-miR-129-1-3p
- mmu-miR-17-5p
- mmu-miR-3074-1-3p
- mmu-miR-467g
- mmu-miR-1298-5p
- mmu-miR-3470a
- mmu-miR-5098
- mmu-miR-3471
- mmu-miR-1896
